posterior uveitis
Homo sapiens, Alliance of Genome Resources disease annotations

Inflammation of the choroid as well as the retina and vitreous body. Some form of visual disturbance is usually present. The most important characteristics of posterior uveitis are vitreous opacities, choroiditis, and chorioretinitis.

Identifier: DOID:12574
Parent terms: is a panuveitis
Child terms with annotated genes: choroiditis (7); White Dot Syndromes (2)
Evidence codes: IAGP association of genotype and phenotype; IEA electronic annotation

Associated genes (4):
- CCL5 (C-C motif chemokine ligand 5): marker via orthology, IEA based on Ccl5 (Rno)
- CCR2 (C-C motif chemokine receptor 2): implicated, IAGP PMID:17417600
- CCR5 (C-C motif chemokine receptor 5): implicated, IAGP PMID:17417600
- CFH (complement factor H): implicated, IAGP PMID:23497844

Further genes annotated to more specific terms (6):
COL2A1, CXCL8, HLA-B, IL10, IL2, IL6
